distal arthrogryposis type 2B
Saccharomyces cerevisiae S288C, Alliance of Genome Resources disease annotations

A distal arthrogryposis characterized by contractures of the distal joints of the limbs, triangular face, downslanting palpebral fissures, small mouth, and high arched palate.

Identifier: DOID:0111599
Synonyms: arthrogryposis multiplex congenita, type 2B; DA2B; distal arthrogryposis multiplex congenita, type 2B; distal arthrogryposis multiplex congenita type II, with craniofacial abnormalities; Freeman-Sheldon syndrome variant; FSSV
Parent terms: is a Distal Arthrogryposis Type 2
Child terms with annotated genes: distal arthrogryposis type 2B3 (1)
Evidence codes: IEA electronic annotation

Associated genes (2):
- MYO1 (myosin 1): implicated via orthology, IEA based on MYH3 (Hsa)
- TPM1 (tropomyosin TPM1): implicated via orthology, IEA based on TPM2 (Hsa)
